# cellular response to peptidoglycan

Organism: Bos taurus
Source: Gene Ontology annotations
Aspect: biological process
Evidence codes: IEA electronic annotation

Any process that results in a change in state or activity of a cell (in terms of movement, secretion, enzyme production, gene expression, etc.) as a result of a peptidoglycan stimulus. Peptidoglycan is a bacterial cell wall macromolecule.

Genes annotated directly (2):
- IRF5 (interferon regulatory factor 5): involved in, IEA
- RELA (RELA proto-oncogene, NF-kB subunit): involved in, IEA

Identifier: GO:0071224
Parent terms: is a response to peptidoglycan; is a cellular response to molecule of bacterial origin; is a cellular response to nitrogen compound; is a cellular response to oxygen-containing compound
